Organism: Homo sapiens
Source: MSigDB 2026.2.Hs, Human Phenotype Ontology

Members (73):
- ABCC8 (ATP binding cassette subfamily C member 8)
- ABHD5 (abhydrolase domain containing 5, lysophosphatidic acid acyltransferase)
- ACADM (acyl-CoA dehydrogenase medium chain)
- ACAT1 (acetyl-CoA acetyltransferase 1)
- ACSF3 (acyl-CoA synthetase family member 3)
- APPL1 (adaptor protein, phosphotyrosine interacting with PH domain and leucine zipper 1)
- ATP5F1D (ATP synthase F1 subunit delta)
- BCKDHA (branched chain keto acid dehydrogenase E1 subunit alpha)
- BLK (BLK proto-oncogene, Src family tyrosine kinase)
- BTD (biotinidase)
- CA5A (carbonic anhydrase 5A)
- CEL (carboxyl ester lipase)
- CIDEC (cell death inducing DFFA like effector c)
- CLCNKB (chloride voltage-gated channel Kb)
- COX6B1 (cytochrome c oxidase subunit 6B1)
- CYC1 (cytochrome c1)
- DBT (dihydrolipoamide branched chain transacylase E2)
- DLD (dihydrolipoamide dehydrogenase)
- EIF2AK3 (eukaryotic translation initiation factor 2 alpha kinase 3)
- FBP1 (fructose-bisphosphatase 1)
- FDXR (ferredoxin reductase)
- FXN (frataxin)
- GCDH (glutaryl-CoA dehydrogenase)
- GCK (glucokinase)
- GHSR (growth hormone secretagogue receptor)
- GK (glycerol kinase)
- GYS2 (glycogen synthase 2)
- HNF1A (HNF1 homeobox A)
- HNF4A (hepatocyte nuclear factor 4 alpha)
- HYMAI (hydatidiform mole associated and imprinted)
- IARS2 (isoleucyl-tRNA synthetase 2, mitochondrial)
- IL6 (interleukin 6)
- INS (insulin)
- INSR (insulin receptor)
- IVD (isovaleryl-CoA dehydrogenase)
- KARS1 (lysyl-tRNA synthetase 1)
- KCNJ11 (potassium inwardly rectifying channel subfamily J member 11)
- KDM6B (lysine demethylase 6B)
- KLF11 (KLF transcription factor 11)
- LRPPRC (leucine rich pentatricopeptide repeat containing)
- LYRM4 (LYR motif containing 4)
- MCCC2 (methylcrotonyl-CoA carboxylase subunit 2)
- MDGA2 (MAM domain containing glycosylphosphatidylinositol anchor 2)
- MLYCD (malonyl-CoA decarboxylase)
- MMAA (metabolism of cobalamin associated A)
- MMAB (metabolism of cobalamin associated B)
- MMADHC (metabolism of cobalamin associated D)
- MMUT (methylmalonyl-CoA mutase)
- MRPL3 (mitochondrial ribosomal protein L3)
- NEUROD1 (neuronal differentiation 1)
- OXCT1 (3-oxoacid CoA-transferase 1)
- PAX4 (paired box 4)
- PDX1 (pancreatic and duodenal homeobox 1)
- PHKA2 (phosphorylase kinase regulatory subunit alpha 2)
- PHKG2 (phosphorylase kinase catalytic subunit gamma 2)
- PLAGL1 (PLAG1 like zinc finger 1)
- POLG (DNA polymerase gamma, catalytic subunit)
- POLG2 (DNA polymerase gamma 2, accessory subunit)
- POLR3K (RNA polymerase III subunit K)
- PPP1R15B (protein phosphatase 1 regulatory subunit 15B)
- PYGL (glycogen phosphorylase L)
- RRM2B (ribonucleotide reductase regulatory TP53 inducible subunit M2B)
- SHOX (SHOX homeobox)
- SLC12A3 (solute carrier family 12 member 3)
- SLC16A1 (solute carrier family 16 member 1)
- SLC22A5 (solute carrier family 22 member 5)
- SLC25A4 (solute carrier family 25 member 4)
- SLC37A4 (solute carrier family 37 member 4)
- SLC5A2 (solute carrier family 5 member 2)
- SUGCT (succinyl-CoA:glutarate-CoA transferase)
- TRMT10A (tRNA methyltransferase 10A)
- TWNK (twinkle mtDNA helicase)
- ZFP57 (ZFP57 zinc finger protein)

Gene set: HP_KETOSIS
Ketosis. Presence of elevated levels of ketone bodies in the body. [https://orcid.org/0000-0002-0736-9199, PMID:28278308]
Exact source: HP:0001946
